Organism: Homo sapiens
Source: Enrichr library Jensen TISSUES
Set type: genes or proteins expressed in a tissue or cell type
Resource: http://tissues.jensenlab.org/

Genes (15):
- KCNQ2 (potassium voltage-gated channel subfamily Q member 2)
- GPR151 (G protein-coupled receptor 151)
- FGF14 (fibroblast growth factor 14)
- DRGX (dorsal root ganglia homeobox)
- RPS21 (ribosomal protein S21)
- SCN3A (sodium voltage-gated channel alpha subunit 3)
- XK (X-linked Kx blood group antigen, Kell and VPS13A binding protein)
- SCN4A (sodium voltage-gated channel alpha subunit 4)
- SCN10A (sodium voltage-gated channel alpha subunit 10)
- SCN2A (sodium voltage-gated channel alpha subunit 2)
- SCN4B (sodium voltage-gated channel beta subunit 4)
- SCN9A (sodium voltage-gated channel alpha subunit 9)
- SCN1B (sodium voltage-gated channel beta subunit 1)
- SCN8A (sodium voltage-gated channel alpha subunit 8)
- SCN11A (sodium voltage-gated channel alpha subunit 11)

Set: nd7/23
